nicotinamide-nucleotide adenylyltransferase activity
Xenopus laevis, Gene Ontology annotations

Catalysis of the reaction: beta-nicotinamide D-ribonucleotide + ATP + H+ = diphosphate + NAD+.

Identifier: GO:0000309
Synonyms: ATP:nicotinamide-nucleotide adenylyltransferase activity
Parent terms: is a adenylyltransferase activity
Aspect: molecular function
Evidence codes: IEA electronic annotation

Genes annotated directly (1):
- nmnat1.L (nicotinamide nucleotide adenylyltransferase 1 L homeolog): enables, IEA
